# ditrans,polycis-undecaprenyl-diphosphate synthase [(2E,6E)-farnesyl-diphosphate specific] activity

Organism: Escherichia coli K-12
Source: Gene Ontology annotations
Aspect: molecular function
Evidence codes: IBA biological aspect of ancestor; IDA direct assay; IEA electronic annotation

Catalysis of the reaction: (2E,6E)-farnesyl diphosphate + 8 isopentenyl diphosphate = di-trans,octa-cis-undecaprenyl diphosphate + 8 diphosphate.

Genes annotated directly (1):
- ispU (ditrans,polycis-undecaprenyl-diphosphate synthase): enables, IDA PMID:10978182; IEA; IBA

Identifier: GO:0008834
Synonyms: di-trans,poly-cis-decaprenylcistransferase activity; di-trans,poly-cis-undecaprenyl-diphosphate synthase activity; undecaprenyl diphosphate synthase activity
Parent terms: is a ditrans,polycis-polyprenyl diphosphate synthase [(2E,6E)-farnesyl diphosphate specific] activity
